# hypothalamus

Organism: Homo sapiens
Source: Harmonizome dataset TISSUES Experimental Tissue Protein Expression Evidence Scores
Set type: tissue
Association: protein-tissue associations by integrating evidence from experimental studies
Measurement: association by data aggregation

The ventral part of the diencephalon that forms the floor and part of the lateral wall of the third ventricle. Anatomically, it includes the preoptic area, optic tract, optic chiasm, mammillary bodies, tuber cinereum, infundibulum, and neurohypophysis, but for physiological purposes the neurohypophysis is considered a distinct structure. The hypothalamus may be divided into five regions or areas (area hypothalamica rostralis, area hypothalamica dorsalis, area hypothalamica intermedia, area hypothalamica lateralis and area hypothalamica posterior) or into three longitudinal zones (periventricular zone, medial zone, and lateral zone). The hypothalamic nuclei constitute that part of the corticodiencephalic mechanism that activates, controls and integrates the peripheral autonomic mechanisms, endocrine activity, and many somatic functions, e.g., a general regulation of water balance, body temperature, sleep, and food intake, and the development of secondary sex characteristics. The hypothalamus secretes vasopressin and oxytocin, which are stored in the pituitary, as well as many releasing factors (hypophysiotropic hormones), by means of which it exerts control over functions of the adenohypophysis. (BRENDA Tissue and Enzyme Source Ontology, BTO_0000614)

Genes (654):
TTR ATP5PD UBC NEFM GFAP MBP SPARCL1 RPL13A YWHAE STMN1 MRFAP1 YWHAH HSP90AA1 HSPA8 NDUFS5 ATP1B1 LDHB HSP90B1 HSP90AB1 CALM2 CLU AKAP12 SCN2A SCG5 ACTG1
BNIP3 SNORA29 SCG2 SCG3 PPP3R1 HPCAL4 MOCS2 KPNB1 RTN4 QKI C11orf58 G3BP2 DPEP1 RUNDC3A SRP14 RTN3 RAB13 PGAM4 SMAP2 PPP1R9B DDX42 FIP1L1 NME1 ZEB2 RAB1A
PNMA2 TAOK1 NDRG3 NDRG2 HABP4 ZMAT2 TMEM14B GJA1 RETSAT COX4I1 NDRG4 SRSF5 ATP5MG NUCLEOLIN ATP6V1B2 DNAJC7 TMA7 SAP18 NTRK2 CLNS1A CFL1 FMNL2 LDHA ST13 SARAF
SEPTIN2 SEPTIN7 SEPTIN4 NFE2L1 RPL41 C1orf56 SPOCK3 ATP6V1F CRYAB DNM1 PTMS GOLGA7 NCALD CD99 MLLT11 ATP6V1A TERF2IP MDH1 CA11 CD74 TPM4 TPM3 GAPDH EIF4G2 PCDH9
RPL38 RPL39 RPL34 RPL35 RPL32 RPL30 SARS1 TSC22D1 COXFA4 NDUFA5 RAB2A POLR3GL CD63 PPP1R7 CAMSAP2 GNAS SLC44A1 MSI2 ACTR2 NAPB S100A9 S100A1 PLK2 NDUFV2 TRIM44
PFDN1 PFDN2 PFDN5 CHL1 PLP1 NDUFA1 PSIP1 MOAP1 RPLP2 RPLP1 RPLP0 KTN1 PJA2 NUP210L FAM3C PSMC1 PSMC2 LUC7L3 LUC7L2 NME7 SPP1 WTAP RNPS1 DYNC1H1 AKT3
MEF2C NUDT3 CDC42 VAMP2 PLEKHB1 PLEKHB2 YWHAZ MFAP1 SNAP25 CCT3 ATP1B2 RPL27A FABP5 PGAM1 GRIA2 EML6 CNN3 OLFM1 RPP38 CHGB PNMA1 PGRMC1 IFTAP TSPAN3 DSTN
GOLM1 RAB3C HSPA2 HSPA5 HSPA4 HSPA9 HNRNPDL RPS4X KIF5A KIF5B KIF5C USP48 RPS7 RPS6 DYNLRB1 BAALC F3 STARD7 DDX17 SFPQ ARL8B CNTN1 CCDC47 FAM107A TUBA4A
CST3 SYT11 NDN RTL8C GPM6A GPM6B RPS27A TAF13 TAF15 VDAC1 RPSA RPL24 PITHD1 APLP2 AHCYL1 CLDN11 C9orf78 AK5 SPTAN1 YPEL5 EIF4H EIF4B BLCAP COA8 HTATSF1
MT3 ALDOA ALDOC TMOD2 TPT1 PEA15 KIFBP RPL27 RPL26 RPL23 RPL22 SEM1 SLC1A2 SLC1A3 SF3B2 ADD1 STX1B IK NDUFB10 STMN4 STMN2 ELOVL5 CNP ACTA2 BTBD1
CDC50A ZNF91 EIF4A2 COX6B1 RAB11A RDX PARK7 HPRT1 VIM AP2M1 CSDE1 ARF3 CLIP3 PAK1 PAK3 SUB1 SMARCA5 TMSB4XP8 PTP4A2 RPS18 RPS15 RPS17 RPL36A C1orf216 ATP9A
CLTC SULT4A1 HINT1 EEF2 U2AF1 FEZ1 RBBP7 NARS1 COX7C ASPHD1 GNAI2 RPS13 RPS12 RPS11 ACP1 HLA-DRA MIR1244-1 TUBB2B TCF25 GABARAPL1 GABARAPL2 CLSTN1 S100B ATP2B1 IDS
ELOC PPM1B SPAG7 PPP1CB SRP9 PPP2CB PTN NGRN ARPC3 TUBB2A BPHL HNRNPA2B1 STXBP1 ENY2 PRKCB RPL14 RPL15 RPL17 RPL11 RPL13 RPL19 RABEP1 MORF4L2 NSF NDUFC2
MIF RANBP1 HDGFL3 A2M LAP3 CYRIA GADD45B NEDD8 ANP32A ANP32CP ANP32B SERPINA3 HCFC1R1 SOD1 SOD2 COX6C CLDND1 KIF3A RPS29 RPS28 RPS20 RPS23 RPS25 RPS24 RPS27
FOS VTI1B DYNLL1 ENO2 SSB ECRG4 AARS1 HK1 SERPINI1 MAP2 DYNLL2 SNORD1C RPL37A CAPZA2 DST ZCCHC17 DDX24 NSA2 RTRAF MORF4 TMSB4X COX6A1 JAKMIP1 ITM2B KIF21A
CAMK2A RPL7 SCD RPL5 RPL4 EDF1 PCP4 MT2A DRC8 SV2B UBQLN1 FTH1 ETNPPL AQP4 QDPR RPL6 RPL9 HNRNPC TMED9 HNRNPU ARPP19 OS9 PCMT1 PEBP1 ATP6V1E1
HNRNPD H4C5 RPL8 URI1 OAZ1 OAZ2 HMGCS1 PINK1 SERINC3 SERINC1 PSMD7 GADD45A VMP1 CPLX2 CYFIP2 NUCKS1 RSRC2 MGP DYNC1I2 EPB41L2 EPB41L3 HLA-B BEX3 MEAF6 RTN1
MPC2 TRMT112 TMEM258 COX5B GDI2 EZR MAP1B MAP1A BEX4 BEX5 PSMB2 PSMB6 CHMP5 RPL36AL CALM1 CALM3 BEX2 BEX1 RPL17P9 GHITM ENO1 SYP SYT1 MTCH1 PPP3CB
PPP3CA TUBA1B TUBA1A PPIG YWHAG YWHAB YWHAQ BASP1 CNBP STRAP NUDC PPIA FGF1 HNRNPR RAN RPS4Y1 DCTN1 TF TSR2 CFDP1 LLPH C18orf32 TSPYL2 RGS4 TLE5
ARCN1 PPA1 PFN2 CALR STOM AIF1 CDK2AP1 BLOC1S1 FXR1 SCD5 GLUL CTSB TPI1 HSPD1 VSNL1 YBX1 C1QBP PSMD1 UQCRH GPRASP1 EEF1B2 NRGN NEFH NEFL MAP4K4
KIF1B KIF1A SPARC DBNDD2 SET HSPE1 ZNF483 GPRC5B PRDX1 PPP5C DBI CIRBP DDAH1 PAIP2 RPL35A CBR1 EIF3A EIF3L EIF3H TOMM7 AHSA1 CAPZB THY1 CAMK2N1 HNRNPUL2
HNRNPH2 HNRNPH3 HNRNPH1 RAB7A LANCL1 UCHL1 GNB1 SETD3 RBFOX2 DPYSL2 ATP1A1 ATP1A2 ATP1A3 FBXL16 ATP2A2 GOLIM4 CDR1 RAC1 VCP MTURN TAX1BP1 LGALS3 MRPL20 DNAJA4 DNAJA1
DNAJA2 CLCN3 TCEAL4 TCEAL5 NDUFB9 ANK2 VEGFB ENC1 GADD45GIP1 RPL31 RPL37 TOMM20 NDUFB8 RBM39 TCEAL7 TCEAL2 TCEAL3 DEMA1 MYL6 MANF SH3GL2 SH3GL3 TTC1 NDFIP1 DKK3
ATP5PF PMP2 MRPS28 PITPNB SARNP CHN1 CCDC3 APOD ATP5ME ATP5PO ZMYND11 OMG SPATA33 GNG3 CMTM1 CPE NHERF2 ATP5F1E UBE2D3 CHMP2A CLIC4 APP PSAP B2M ZC3H13
UBE2L3 MAN1A2 RABGGTB SECISBP2L SBDS SPTBN1 ATP5F1A RAP1B H3-3B PEG10 OGFRL1 CFAP36 BRD7 TAF7 ATP5IF1 MRFAP1L1 EXOC6B TMX4 HSP90AB2P UBB ACTB PAFAH1B2 PAFAH1B1 OGA PKM
PRKAR1A ARL6IP1 NCAM2 PIK3R1 BCAS1 BCAS2 LAMP1 ATP6V0C ARMCX3 SHTN1 CANX NAP1L3 NAP1L2 NAP1L1 MYL12B TMSB10 MGST1 PRNP RAPGEF4 PTGDS RAD21 PAQR6 NRBP1 DDX5 NSG2
SEC11C SKP1 TBCA SAR1B
